MIB complex
Bos taurus, Gene Ontology annotations

A mitochondrial intermembrane space bridging complex consisting of components of the MICOS complex in the inner mitochondrial membrane, the SAM complex in the outer membrane, a conserved DNAJ protein (human DNAJC11) and Metaxin 1.

Identifier: GO:0140275
Synonyms: mitochondrial intermembrane space bridging complex; mitofilin complex
Parent terms: is a inner mitochondrial membrane protein complex
Aspect: cellular component
Evidence codes: IEA electronic annotation

Genes annotated directly (1):
- DNAJC11 (DnaJ heat shock protein family (Hsp40) member C11): part of, IEA
